Phenotype: normal phosphorylation of RNA polymerase II C-terminal domain tyrosine 1 residues during vegetative growth
Species: Schizosaccharomyces pombe
Database: PomBase single-locus phenotype annotations
Description: A cellular process phenotype observed in the vegetative growth phase of the life cycle in which the phosphorylation of the tyrosine residue at position 1 within one or more copies of the heptapeptide repeat (YSPTSPS) of the C-terminal domain of RNA polymerase II normal (i.e. indistinguishable from wild type).
Identifier: FYPO:0007540
Synonyms: normal phosphorylation of RNA polymerase II CTD tyrosine 1 residues during vegetative growth
Parent terms: is a normal protein phosphorylation during vegetative growth

Genes whose perturbation gives this phenotype (1):
- sds21 (serine/threonine protein phosphatase PP1 catalytic subunit Sds21): sds21delta (deletion, Western blot assay) PMID:30282034
